Compounds and their targets, DGIdb
Organism: Homo sapiens

VU0364739: PLD2 (inhibitor; GuideToPharmacology, TTD)
RADIOSUMIN B: PLG (DTC)
FAT EMULSION: PLG (NCI); LDLR (NCI)
BOVINE CARTILAGE: PLG (NCI); TGFB1 (NCI)
Plasminogen concentrate: PLG (TTD)
TROPLASMINOGEN ALFA: PLG (TTD)
LANOTEPLASE: PLG (activator; ChEMBL)
MONTEPLASE: PLG (activator; ChEMBL)
PAMITEPLASE: PLG (activator; ChEMBL)
DUTEPLASE: PLG (activator; ChEMBL)
DEFIBROTIDE: PLG (activator; ChEMBL); TFPI (NCI); SERPINE1 (NCI)
STREPTOKINASE: PLG (activator; ChEMBL, TEND, TTD, TdgClinicalTrial)
RETEPLASE: PLG (activator; ChEMBL, TEND, TTD, TdgClinicalTrial); FGA (TEND, TdgClinicalTrial)
TENECTEPLASE: PLG (activator; ChEMBL, TEND, TTD, TdgClinicalTrial); MPO (NCI)
DESMOTEPLASE: PLG (activator; ChEMBL, TTD, TdgClinicalTrial)
ANISTREPLASE: PLG (activator; ChEMBL, TTD, TdgClinicalTrial); ANXA2 (TEND); FGA (TdgClinicalTrial)
APROTININ: PLG (inhibitor; ChEMBL, GuideToPharmacology); KLKB1 (inhibitor; ChEMBL); TFF2 (TTD)
6-AMINOCAPROIC ACID: PLG (inhibitor; ChEMBL, GuideToPharmacology, TEND, TTD, TdgClinicalTrial); PLAT (inhibitor; ChEMBL, TTD)
TRANEXAMIC ACID: PLG (inhibitor; ChEMBL, GuideToPharmacology, TTD, TdgClinicalTrial); PLAT (TEND, TdgClinicalTrial)
WX-UK1: PLG (inhibitor; GuideToPharmacology); PLAU (inhibitor; GuideToPharmacology, TdgClinicalTrial); F2 (inhibitor; GuideToPharmacology)
BIS-TRIAZOLE DERIVATIVE 10: PLG (inhibitor; GuideToPharmacology, TTD)
NSC-39249: PLIN1 (DTC); HNF4A (DTC)
IDURSULFASE: PLIN3 (TEND, TdgClinicalTrial); IDS (TTD)
GALSULFASE: PLIN3 (TdgClinicalTrial); ARSB (TTD)
GNF-PF-2121: PLK1 (DTC)
6-CHLORONICOTINIC ACID: PLK1 (DTC)
GNF-PF-4156: PLK1 (DTC)
BETUNOLIC ACID: PLK1 (DTC)
TCMDC-125473: PLK1 (DTC)
SJ000066481: PLK1 (DTC)
IMIDACLOPRID: PLK1 (DTC)
GNF-PF-4782: PLK1 (DTC)
3-(N-PHENETHYLSULFAMOYL)BENZOIC ACID: PLK1 (DTC)
NSC-280795: PLK1 (DTC)
NSC-95909: PLK1 (DTC)
ALPHAPRODINE HYDROCHLORIDE: PLK1 (DTC)
1,3-DI(4-AMINOPHENYLCARBOXAMIDO)BENZENE: PLK1 (DTC)
TCMDC-125317: PLK1 (DTC)
GNF-PF-4853: PLK1 (DTC); EHMT2 (DTC)
TCMDC-124240: PLK1 (DTC); EHMT2 (DTC)
